Kinase: PRPF4B (pre-mRNA processing factor kinase PRP4K)
Species: Homo sapiens
Database: KEA3, PhosphoSitePlus 2021 library
Content: substrates from PhosphoSitePlus

Substrates (1):
- ELK1 (ETS transcription factor ELK1)
